microRNA set: Side-Population Cells
Species: Homo sapiens
Database: miEAA, miRWalk Organs mature

microRNAs (1):
hsa-miR-520h
